Organism: Gallus gallus
Source: Gene Ontology annotations
Aspect: biological process
Evidence codes: IEA electronic annotation

Genes annotated directly: involved in, IEA (5):
- TERT (telomerase reverse transcriptase)
- BRCA2 (BRCA2, DNA repair associated)
- ZNF827 (zinc finger protein 827)
- POT1 (protection of telomeres 1)
- NABP2 (nucleic acid binding protein 2)

GO term: establishment of protein localization to telomere
The directed movement of a protein to a specific location in the telomeric region of a chromosome.
Identifier: GO:0070200
Synonyms: establishment of protein localisation to telomere; establishment of protein localization to chromosome, telomeric region
Parent terms: is a establishment of protein localization to chromosome
